Set: 5-oxoprolinase deficiency ORPHA:33572
Species: Homo sapiens
Database: Enrichr library Orphanet Augmented 2021
Set type: genes associated with a disease
Resource: http://www.orphadata.org/

Genes (101):
- ABCD1 (ATP binding cassette subfamily D member 1)
- ACADS (acyl-CoA dehydrogenase short chain)
- ACADVL (acyl-CoA dehydrogenase very long chain)
- ACSS2 (acyl-CoA synthetase short chain family member 2)
- ADAM15 (ADAM metallopeptidase domain 15)
- AGPAT2 (1-acylglycerol-3-phosphate O-acyltransferase 2)
- ALDH4A1 (aldehyde dehydrogenase 4 family member A1)
- AP2A1 (adaptor related protein complex 2 subunit alpha 1)
- BOK (BCL2 family apoptosis regulator BOK)
- C8orf82 (chromosome 8 open reading frame 82)
- CAPN1 (calpain 1)
- CITED4 (Cbp/p300 interacting transactivator with ED-rich tail 4)
- CLCN7 (Cl-/H+ antiporter 7)
- CLDN23 (claudin 23)
- CLUH (CLUH binding protein of NUMT mRNA)
- CORO1B (coronin 1B)
- CPTP (ceramide-1-phosphate transfer protein)
- CRACR2B (calcium release activated channel regulator 2B)
- CTSD (cathepsin D)
- CTSZ (cathepsin Z)
- DGAT1 (diacylglycerol O-acyltransferase 1)
- DVL1 (dishevelled segment polarity protein 1)
- ECHDC3 (enoyl-CoA hydratase domain containing 3)
- ELMO3 (engulfment and cell motility 3)
- EPHX1 (epoxide hydrolase 1)
- EPS8L2 (EPS8 signaling adaptor L2)
- ESRRA (estrogen related receptor alpha)
- EXOC3L1 (exocyst complex component 3 like 1)
- FAM234A (family with sequence similarity 234 member A)
- FBXW5 (F-box and WD repeat domain containing 5)
- GAA (alpha glucosidase)
- GAS2L1 (growth arrest specific 2 like 1)
- GNB2 (G protein subunit beta 2)
- GPAA1 (glycosylphosphatidylinositol anchor attachment 1)
- GPT (glutamic--pyruvic transaminase)
- GRINA (glutamate ionotropic receptor NMDA type subunit associated protein 1)
- HSD3B7 (hydroxy-delta-5-steroid dehydrogenase, 3 beta- and steroid delta-isomerase 7)
- HSF1 (heat shock transcription factor 1)
- IL17RC (interleukin 17 receptor C)
- ITPKC (inositol-trisphosphate 3-kinase C)
- JUP (junction plakoglobin)
- LDHD (lactate dehydrogenase D)
- LRRC75B (leucine rich repeat containing 75B)
- LTBR (lymphotoxin beta receptor)
- MAFK (MAF bZIP transcription factor K)
- MAP3K11 (mitogen-activated protein kinase kinase kinase 11)
- MAP3K6 (mitogen-activated protein kinase kinase kinase 6)
- MGAT4B (alpha-1,3-mannosyl-glycoprotein 4-beta-N-acetylglucosaminyltransferase B)
- MICALL2 (MICAL like 2)
- MROH1 (maestro heat like repeat family member 1)
- MROH6 (maestro heat like repeat family member 6)
- NAPRT (nicotinate phosphoribosyltransferase)
- NECTIN2 (nectin cell adhesion molecule 2)
- NIBAN2 (niban apoptosis regulator 2)
- NOXA1 (NADPH oxidase activator 1)
- NPEPL1 (aminopeptidase like 1)
- NUCB1 (nucleobindin 1)
- OGDH (oxoglutarate dehydrogenase)
- OPLAH (5-oxoprolinase, ATP-hydrolysing)
- OSGIN1 (oxidative stress induced growth inhibitor 1)
- PC (pyruvate carboxylase)
- PCYT2 (phosphate cytidylyltransferase 2, ethanolamine)
- PHETA1 (PH domain containing endocytic trafficking adaptor 1)
- PLCB3 (phospholipase C beta 3)
- PLEC (plectin)
- PLXNB2 (plexin B2)
- PNPLA6 (patatin like domain 6, lysophospholipase)
- POR (cytochrome p450 oxidoreductase)
- PPP1R16A (protein phosphatase 1 regulatory subunit 16A)
- PWWP2B (PWWP domain containing 2B)
- RAB40C (RAB40C, member RAS oncogene family)
- RFNG (RFNG O-fucosylpeptide 3-beta-N-acetylglucosaminyltransferase)
- RHOD (ras homolog family member D)
- RILP (Rab interacting lysosomal protein)
- RPS6KA4 (ribosomal protein S6 kinase A4)
- RXRA (retinoid X receptor alpha)
- SACK1H (scaffolding CK1 anchoring protein H)
- SBNO2 (strawberry notch homolog 2)
- SCRIB (scribble planar cell polarity protein)
- SCYL1 (SCY1 like pseudokinase 1)
- SDF4 (stromal cell derived factor 4)
- SHARPIN (SHANK associated RH domain interactor)
- SLC2A4RG (SLC2A4 regulator)
- SLC33A2 (solute carrier family 33 member 2)
- SLC38A10 (solute carrier family 38 member 10)
- SLC49A3 (solute carrier family 49 member 3)
- SLC67A1 (solute carrier family 67 member 1)
- SNX33 (sorting nexin 33)
- SPATC1 (spermatogenesis and centriole associated 1)
- SREBF1 (sterol regulatory element binding transcription factor 1)
- SSH3 (slingshot protein phosphatase 3)
- TMEM259 (transmembrane protein 259)
- TMEM63B (transmembrane protein 63B)
- TPRN (taperin)
- TRAF7 (TNF receptor associated factor 7)
- TST (thiosulfate sulfurtransferase)
- UBTD1 (ubiquitin domain containing 1)
- VPS37C (VPS37C subunit of ESCRT-I)
- ZBTB7B (zinc finger and BTB domain containing 7B)
- ZFTRAF1 (zinc finger TRAF-type and ring finger containing 1)
- ZNF219 (zinc finger protein 219)
